placental abruption
Mus musculus, Alliance of Genome Resources disease annotations

A placenta disease that is characterized by separation of the placental lining from the uterus of the mother.

Identifier: DOID:9667
Synonyms: abruptio placenta; abruptio placentae; placental abruptions
Parent terms: is a placenta disease; is a Obstetric Labor Complications
Evidence codes: IEA electronic annotation

Associated genes (1):
- Proc (protein C): implicated via orthology, IEA based on PROC (Hsa)
